translational termination
Candida albicans SC5314, Gene Ontology annotations

The process resulting in the release of a polypeptide chain from the ribosome, usually in response to a termination codon (UAA, UAG, or UGA in the universal genetic code).

Identifier: GO:0006415
Synonyms: translation termination; translational complex disassembly
Parent terms: is a protein-containing complex disassembly; part of translation
Child terms with annotated genes: cytoplasmic translational termination (2); mitochondrial translational termination (1)
Aspect: biological process
Evidence codes: IBA biological aspect of ancestor; IEA electronic annotation; IGI genetic interaction

Genes annotated directly (5):
- CAALFM_C206260WA (uncharacterized protein): acts upstream of or within, IEA
- RLI1 (Fe-S cluster-binding ribosome biosynthesis protein): involved in, IBA
- CAALFM_C105400CA (uncharacterized protein): acts upstream of or within, IEA
- CAALFM_CR04150WA (S-adenosylmethionine-dependent methyltransferase): involved in, IBA
- SUP35 (translation termination factor GTPase eRF3): acts upstream of or within, IGI with SGD:S000002579 PMID:11932450 | involved in, IBA

Further genes annotated to more specific terms (1):
ERF1
